Curated Gene Ontology annotations of one organism
Evidence codes: EXP inferred from experiment; IDA direct assay; IMP mutant phenotype

GTPase activity (molecular function, GO:0003924)
- dlp2 (Dynamin-like protein 2): enables, EXP PMID:30131557
- dlp1 (Dynamin-like protein 1): enables, EXP PMID:30131557

rRNA methyltransferase activity (molecular function, GO:0008649)
- tlyA (23S rRNA (cytidine-2'-O)-methyltransferase TlyA): enables, IDA PMID:24796671; enables, IDA PMID:29404277

cell motility (biological process, GO:0048870)
- tlyA: involved in, IMP PMID:24796671; involved in, IMP PMID:29404277; involved in, IMP PMID:32134554

cellular response to antibiotic (biological process, GO:0071236)
- tlyA: involved in, IMP PMID:24796671; involved in, IMP PMID:32134554

cytosolic ribosome assembly (biological process, GO:0042256)
- tlyA: involved in, IMP PMID:24796671

hemolysis in another organism (biological process, GO:0044179)
- tlyA: NOT involved in, IMP PMID:18389311

rRNA 2'-O-methylation (biological process, GO:0000451)
- tlyA: involved in, IDA PMID:24796671; involved in, IDA PMID:29404277

viral process (biological process, GO:0016032)
- tlyA: involved in, IMP PMID:18389311; involved in, IMP PMID:23971210; involved in, IMP PMID:32134554

Organism: Campylobacter jejuni subsp. jejuni 81-176
